Compound: PD230075
Species: Homo sapiens
Database: Probes & Drugs

Targets (9):
- MEN1 (menin 1): biochemical pActivity 4.85
- KMT2A (lysine methyltransferase 2A): biochemical pActivity 4.85
- ATM (ATM serine/threonine kinase): biochemical pActivity 5.65
- FBXO3 (F-box protein 3): biochemical pActivity 4.7
- FFP: biochemical pActivity 4.95
- RECQL (RecQ like helicase): biochemical pActivity 4.4
- MAPT (microtubule associated protein tau): biochemical pActivity 4.5
- TGR: biochemical pActivity 5.05
- KDM4E (lysine demethylase 4E): biochemical pActivity 4.65
